Organism: Homo sapiens
Source: Enrichr library Rummagene transcription factors
Set type: gene sets mined from supplementary tables of open-access papers
Resource: https://rummagene.com/

Genes (13):
- APC (APC regulator of Wnt signaling pathway)
- BTC (betacellulin)
- CASP1 (caspase 1)
- CENPK (centromere protein K)
- CENPN (centromere protein N)
- CEP55 (centrosomal protein 55)
- EGFR (epidermal growth factor receptor)
- FZD5 (frizzled class receptor 5)
- LPAR1 (lysophosphatidic acid receptor 1)
- NOTCH2 (notch receptor 2)
- NUSAP1 (nucleolar and spindle associated protein 1)
- RIPK1 (receptor interacting serine/threonine kinase 1)
- WNT5A (Wnt family member 5A)

Gene set: PMC4486168-pone.0131961.s009.xlsx-Sheet1-Supplementary Table Position Of ARID3B Binding Regions Identified By ChIP-chip ARID3B
Study: PMC4486168
